# Myosatellite skeletal muscle cell, urethra female

Organism: Homo sapiens
Source: Human Reference Atlas ASCT+B tables
Organ: urethra female
References: DOI: 10.1002/path.5751

Gene markers (3):
- ACTA2 (actin alpha 2, smooth muscle)
- DLK1 (delta like non-canonical Notch ligand 1)
- MYF5 (myogenic factor 5)

Located in: female external urethral sphincter
